# Nephrogenic Systemic Fibrosis

Organism: Homo sapiens
Source: DisGeNET, all sources
Class: Disease or Syndrome

Score below 0.1, mostly text-mined (12):
- CD34 (CD34 molecule)
- TGFB1 (transforming growth factor beta 1)
- CAV1 (caveolin 1)
- VCAN (versican)
- CYP27B1 (cytochrome P450 family 27 subfamily B member 1)
- DCN (decorin)
- EPO (erythropoietin)
- FN1 (fibronectin 1)
- NSF (N-ethylmaleimide sensitive factor, vesicle fusing ATPase)
- CCL2 (C-C motif chemokine ligand 2)
- TLR4 (toll like receptor 4)
- TLR7 (toll like receptor 7)

UMLS: C3888044
